Meier-Gorlin syndrome 1
Drosophila melanogaster, Alliance of Genome Resources disease annotations

A Meier-Gorlin syndrome that has material basis in homozygous or compound heterozygous mutation in the ORC1 gene on chromosome 1p32.

Identifier: DOID:0080512
Synonyms: MGORS1; ORC1-related condition
Parent terms: is a autosomal recessive disease; is a Meier-Gorlin syndrome
Evidence codes: IEA electronic annotation

Associated genes (1):
- Orc1 (Origin recognition complex subunit 1): implicated via orthology, IEA based on ORC1 (Hsa)
